# Takes insulin 6177 3

Organism: Homo sapiens
Source: Enrichr library UK Biobank GWAS v1
Set type: genes mapped to variants associated with a trait
Resource: https://www.ukbiobank.ac.uk/tag/gwas/

Genes (15):
OR12D3, TCF7L2, PTPN22, PAM, ZBTB9, IER3, TH, MICA, CPT1C, TRIM10, ZKSCAN4, C2, TRIM27, FMR1NB, HLA-DQB1
